negative regulation of collagen fibril organization
Rattus norvegicus, Gene Ontology annotations

Any process that stops, prevents or reduces the frequency, rate or extent of collagen fibril organization.

Identifier: GO:1904027
Synonyms: down regulation of collagen fibril organisation; down regulation of collagen fibril organization; down regulation of fibrillar collagen organization; down-regulation of collagen fibril organisation; down-regulation of collagen fibril organization; down-regulation of fibrillar collagen organization
Parent terms: is a negative regulation of extracellular matrix organization; is a regulation of collagen fibril organization
Regulates: negatively regulates collagen fibril organization
Aspect: biological process
Evidence codes: IEA electronic annotation; ISO sequence orthology

Genes annotated directly (2):
- Chadl (chondroadherin-like): involved in, IEA; ISO
- Emilin1 (elastin microfibril interfacer 1): involved in, IEA; ISO
